Somatostatinoma
Homo sapiens, Enrichr library Rare Diseases GeneRIF ARCHS4 Predictions

Set type: genes associated with a disease
Resource: https://www.ncbi.nlm.nih.gov/gene/about-generif

Genes (200):
TMEM100, NFASC, PCSK1, GABARAPL1, RCAN2, DKK3, SASH1, GABRB3, TMEM59L, WSB2, TNS2, MCAM, THY1, ATP6V0A1, UNC13A, PCSK1N, OXTR, ATOH8, PAPSS2, ACVRL1, TSPAN7, GAD2, SLC6A4, TBX3, ADGRF5,
BCAR1, PAM, RUSC2, TUBB2A, ADH1B, JCAD, AC255361.1, FMO2, C14orf132, CLEC14A, CDH5, CACNA2D1, LAMA4, NAV1, RBP4, GNG3, DCHS1, PARVA, SGIP1, ELL2, KCNA5, SVOP, MAGEE1, STMN4, DOCK6,
SHANK3, HECW2, RIMBP2, INA, SOCS5, LRRC32, CLDN5, SCAMP5, VWA5B2, SYT13, NID1, GNAS, FLT4, SCGN, CTIF, TIE1, CYP11A1, SERINC1, BEX2, SYT11, CRIP2, TUSC3, ARFGEF3, SYNPO, VAT1,
SEC11C, RASIP1, CRMP1, PALM2AKAP2, PDX1, NGRN, MAPK10, PHLDB1, SLC22A17, MXRA7, SOX18, PCSK2, CAVIN1, SIK2, NDRG4, CBLN4, CAMK2N1, NEUROD1, DCTN1, SPTBN1, RTN4, ARMCX3, ARHGEF15, GPX3, LMO7,
FXYD6-FXYD2, ST8SIA3, EHD2, STXBP1, MMRN2, HEPACAM2, PTPRN2, PDGFRB, KCNMA1, AGER, APBA1, COL4A2, NDFIP1, IGIP, PPP1R1A, TP53I11, NOTCH4, HYAL2, KLC1, MYLK, VWF, ERO1B, CD248, TMEM179, TNS1,
SYT7, RAB3B, CDC42BPB, BEX1, CHGB, SFTPA2, CELF3, SNORC, EFEMP2, CADPS, CITED2, EPB41L1, RTL8C, TIMP2, NSF, COL15A1, PTPRB, BMPR2, CPE, TCEAL2, PTPRN, APBB1, ABCA3, DLL4, CRIM1,
SCG3, DDR2, HOXB1, FZD4, PAK3, SCG5, RTN1, CALM1, FBLIM1, SLC30A8, NAP1L5, CACNA1C, ATCAY, FXYD6, PTPN5, GPRASP2, CD93, SGCE, PARM1, ITFG1, C7, WFS1, SNRPN, CAMKK1, HSPG2,
RAMP2, KANK2, APLN, LAMB2, PGAP4, RPS6KA2, UNC5B, BCL6B, PCDH12, GJA4, KCNK3, ROBO4, CD99L2, FXYD2, DEPP1, SEZ6L2, KIF3C, SYP, ARHGEF17, TAGLN3, PLXND1, SFTPB, ENO2, ATP6V0E2, PTPRM
